Organism: Mus musculus
Source: PANTHER Pathway, Enrichment Map gene sets
Note: members projected from human orthologs

Genes (14):
- Fga (fibrinogen alpha chain)
- Fgb (fibrinogen beta chain)
- Fgg (fibrinogen gamma chain)
- Mmp13 (matrix metallopeptidase 13)
- Mmp1a (matrix metallopeptidase 1a (interstitial collagenase))
- Mmp3 (matrix metallopeptidase 3)
- Mmp9 (matrix metallopeptidase 9)
- Plat (plasminogen activator, tissue)
- Plau (plasminogen activator, urokinase)
- Plaur (plasminogen activator, urokinase receptor)
- Plg (plasminogen)
- Serpinb2 (serine (or cysteine) peptidase inhibitor, clade B, member 2)
- Serpine1 (serine (or cysteine) peptidase inhibitor, clade E, member 1)
- Serpinf2 (serine (or cysteine) peptidase inhibitor, clade F, member 2)

Pathway: Plasminogen activating cascade
Identifier: P00050
